# protein binding (part 10 of 15)

Organism: Arabidopsis thaliana
Source: Gene Ontology annotations
Aspect: molecular function
Further genes annotated only to more specific terms: 1285
Evidence codes: IDA direct assay; IPI physical interaction

Binding to a protein.

Genes annotated directly, continued:
- CTEXP: enables, IPI with PSD
- AT5G09830: enables, IPI with GRXS17 PMID:24203231; IPI with GRXS17 PMID:25928219
- PEX19-1: enables, IPI with PEX10 PMID:16923726; IPI with ABCD1 PMID:22710125; IPI with GPT1 PMID:32111666
- ATE1: enables, IPI with AT1G20910 PMID:32612234; IPI with AT2G38250 PMID:32612234; IPI with AT2G22760 PMID:32612234; IPI with TCP15 PMID:32612234; 1 more
- HAE: enables, IPI with CST PMID:21628627; IPI with AT1G14390 PMID:29320478
- AT5G19490 (Histone superfamily protein): enables, IPI with NF-YB13 PMID:28650476; IPI with AT3G11100 PMID:28650476; IPI with NF-YB12 PMID:28650476
- AT3G56510: enables, IPI with ATL5 PMID:37337822
- AT3G15351: enables, IPI with AT5G67630 PMID:40015274
- SCY1: enables, IPI with SECE1 (occurs in thylakoid membrane) PMID:10207046; IPI with ALB3 (occurs in thylakoid membrane) PMID:12217076; IPI with SECE1 (occurs in thylakoid membrane) PMID:15988575; IPI with ALB3 (occurs in thylakoid membrane) PMID:15988575
- AT5G07310: enables, IPI with PAT1 PMID:32612234; IPI with SCL21 PMID:32612234; IPI with WSIP2 PMID:40323783
- XLG2: enables, IPI with RTV1 PMID:22232549
- DRB2 (dsRNA-binding protein 2): enables, IPI with HYL1 PMID:15821876; IPI with DRB5 PMID:15821876; IPI with DCL3 PMID:15821876; IPI with DCL1 PMID:15821876
- BAG7: enables, IPI with BIP2 PMID:20231441
- mtACP2: enables, IPI with CDPK2 PMID:19130088; IPI with CIB22 PMID:33768254
- UBP12: enables, IPI with SIC PMID:26888284; IPI with MYC2 PMID:28536144; IPI with DA1 PMID:32209225; IPI with DAR2 PMID:32209225; 1 more
- JAZ7: enables, IPI with MYC4 PMID:32612234; IPI with TCP15 PMID:32612234
- BZO2H3: enables, IPI with LSD1 PMID:15469500; IPI with bZIP44 PMID:16709202; IPI with GBF6 PMID:16709202; IPI with bZIP1 PMID:16709202; 12 more
- AT5G51280: enables, IPI with AT5G53800 PMID:38879536
- SNI1: enables, IPI with SSN2 PMID:21320694; IPI with NTL9 PMID:22826500; IPI with ATRAD17 PMID:24207055; IPI with LINC2 PMID:37335899
- CDF1: enables, IPI with POR C PMID:24151298; IPI with PORB PMID:24151298; IPI with PORA PMID:24151298; IPI with PORA PMID:25901327; 4 more
- MRH1: enables, IPI with AT5G24100 PMID:29320478
- AT2G20080: enables, IPI with TPL PMID:23444332
- WEB1: enables, IPI with PMI2 PMID:20974974; IPI with PMI2 (occurs in cytoplasm) PMID:20974974
- TBP1: enables, IPI with PWP2 PMID:19929880; IPI with SNL1 PMID:19962994; IPI with MEE12 PMID:26462908; IPI with HSF1 PMID:9801140
- AT4G39960: enables, IPI with CPSUFE PMID:33855718
- RBL: enables, IPI with EDA25, AT1G79150, AT2G18220, OBE1; IPI with EDA25, AT1G79150, AT2G18220, RBL; IPI with EDA25 PMID:30338215; IPI with AT1G79150 PMID:30338215; 3 more
- CAF1a: enables, IPI with AT1G02080 PMID:31093672
- AT5G16930: enables, IPI with SHOT1 PMID:34482561
- RAB8C: enables, IPI with PIP5K2 PMID:19903693; IPI with AT4G17720 PMID:32612234
- FTIP1: enables, IPI with FT PMID:22529749; IPI with FT PMID:29259105
- CKB1: enables, IPI with CCA1 PMID:9724822
- YAB3: enables, IPI with SPL PMID:15299139; IPI with LUH PMID:19837869; IPI with LUG PMID:19837869; IPI with SPL PMID:28650476; 4 more
- SERK5: enables, IPI with AT1G69990 PMID:29320478; IPI with GSO1 PMID:29320478; IPI with EFR PMID:29320478; IPI with HSL2 PMID:29320478; 8 more
- PAN: enables, IPI with BOP1 PMID:15805484; IPI with BOP2 PMID:15805484; IPI with TGA10 PMID:16731568; IPI with TGA9 PMID:16731568; 1 more
- FIB: enables, IPI with ABI2 PMID:16571665; IPI with AT4G22240 PMID:35404409
- AT2G17010 (Mechanosensitive ion channel family protein): enables, IPI with SYP72 PMID:35013278
- UVR3: enables, IPI with CLPC1 PMID:35065075
- AT5G47070: enables, IPI with MAPKKK5 PMID:29871986
- PAP2: enables, IPI with AT1G32580 PMID:26304849; IPI with AGI_LocusCode:AT2G33430 PMID:26304849; IPI with MORF6 PMID:26304849; IPI with MORF9 PMID:28478183; 76 more
- AT1G48490 (Protein kinase superfamily protein): enables, IPI with AT3G17850 PMID:30979587
- PNP-A: enables, IPI with AT1G33612 PMID:26945740
- SINAT2: enables, IPI with UniProtKB:Q9LUM4 PMID:17873090; IPI with GRF2 PMID:19452453; IPI with AT5G49665 PMID:22122664; IPI with AT3G13672 PMID:24350984; 4 more
- CPL1: enables, IPI with MYB32 PMID:18541146; IPI with DMS3 PMID:18541146; IPI with AT1G20110 PMID:18541146; IPI with NAC019 PMID:18541146; 7 more
- AT1G15200: enables, IPI with MYB73 PMID:32612234; IPI with KNAT1 PMID:32612234; IPI with SAP18 PMID:41109507
- PGR5-LIKE A: enables, IPI with PGR5-LIKE A PMID:23290914; IPI with PGR5 PMID:23290914; IPI with PETC PMID:23290914
- AT5G24650: enables, IPI with AT4G13010 PMID:24248378; IPI with AT5G24650 PMID:27789739
- NCED4: enables, IPI with VAR3 PMID:15340011; IPI with AT3G27110 PMID:27895226; IPI with SLOMO PMID:37950543
- AT1G05020: enables, IPI with AT5G22780 PMID:15054111
- TRFL1: enables, IPI with SNL1 PMID:19962994
- FT: enables, IPI with BZIP27 PMID:16099979; IPI with FD PMID:16099979; IPI with FD PMID:16099980; IPI with FWA PMID:17189287; 3 more
- AT1G72460: enables, IPI with AT1G51790 PMID:29320478; IPI with AT1G56120 PMID:29320478; IPI with AT1G51890 PMID:29320478; IPI with AT1G49100 PMID:29320478; 3 more
- AT4G36180: enables, IPI with AT2G02780 PMID:29320478; IPI with AT2G28960 PMID:29320478; IPI with AT1G49100 PMID:29320478; IPI with AT2G28990 PMID:29320478
- ACS7: enables, IPI with ACS4 PMID:14983000; IPI with GRF2 PMID:19452453; IPI with XBAT32 PMID:20511490
- AT5G23430: enables, IPI with GRF2 PMID:19452453; IPI with AT1G11160 PMID:28978669; IPI with AT5G08390 PMID:28978669; IPI with ERH3 PMID:28978669
- AT4G34660: enables, IPI with DL1 PMID:28584166; IPI with AT4G18060 PMID:28584166; IPI with ELC-Like PMID:28784794
- TRB2: enables, IPI with TRB1 PMID:15589838; IPI with TRB1 PMID:18387366
- PFA-DSP3: enables, IPI with AT5G47060 PMID:24901469
- VPS37-1: enables, IPI with VPS28-1 PMID:21442383; IPI with ELC-Like PMID:21442383; IPI with ELC PMID:21442383; IPI with VPS28-2 PMID:21442383; 1 more
- AT4G05590: enables, IPI with AT5G20090 PMID:29166881
- AT1G05805: enables, IPI with LUH PMID:28650476
- AT4G31050: enables, IPI with BRX PMID:32612234
- AT1G20910: enables, IPI with UniProtKB:Q6DBN1 PMID:28650476; IPI with AT2G36720 PMID:28650476; IPI with SUVH6 PMID:28650476; IPI with AT2G17410 PMID:28650476; 5 more
- LCR69: enables, IPI with FVE PMID:25600937
- GLDP1: enables, IPI with GRF2 PMID:19452453
- BSK6 (kinase with tetratricopeptide repeat domain-containing protein): enables, IPI with BSK11 PMID:23496207; IPI with BRI1 PMID:23496207; IPI with BIN2 PMID:23496207; IPI with GSK1 PMID:23496207; 4 more
- AT3G44160: enables, IPI with TOC33 PMID:30792274; IPI with TOC159 PMID:30792274; IPI with CDC48 PMID:30792274; IPI with TIC110 PMID:30792274; 1 more
- AT5G33280: enables, IPI with GRF2 PMID:19452453; IPI with PP2A PMID:27676158
- AT4G14160: enables, IPI with ERMO2 PMID:25315606
- LBD4: enables, IPI with LBD13 PMID:21798944; IPI with JLO PMID:28650476; IPI with LBD23 PMID:28650476; IPI with LBD13 PMID:28650476; 2 more
- AT4G13180: enables, IPI with AT3G04000 PMID:21798944
- WRKY6: enables, IPI with GRF2 PMID:19452453
- AT1G31780: enables, IPI with AT5G11980 PMID:27448097; IPI with AT1G67930 PMID:27448097; IPI with EYE PMID:27448097
- PEI1: enables, IPI with RD21A PMID:26978070; IPI with AT3G63210 PMID:26978070
- NF-YB5: enables, IPI with NF-YC8 PMID:28650476; IPI with NF-YC12 PMID:28650476; IPI with NF-YC9 PMID:28650476
- BRCA2B: enables, IPI with RAD51 PMID:15014444; IPI with DMC1 PMID:15014444; IPI with RAD51 PMID:16415210; IPI with DMC1 PMID:16415210; 2 more
- AT5G17560: enables, IPI with CXIP2 PMID:24203231; IPI with GRX4 PMID:24203231; IPI with CXIP1 PMID:24203231; IPI with GRXS17 PMID:24203231
- AT5G22780: enables, IPI with AT1G05020 PMID:15054111
- AT5G65900: enables, IPI with HYL1 PMID:33751089; IPI with SE PMID:33751089; IPI with DDL PMID:33751089
- ARR4: enables, IPI with AHP1 PMID:10930573; IPI with PHYB PMID:11691995; IPI with DEG9 PMID:27274065; IPI with AT2G45820 PMID:9771897
- GID1B (alpha/beta-Hydrolases superfamily protein): enables, IPI with RGL2 PMID:16709201; IPI with RGL1 PMID:16709201; IPI with GAI PMID:16709201; IPI with RGA1 PMID:16709201; 28 more
- SHD: enables, IPI with AT4G02450 PMID:20493581
- AT1G71980: enables, IPI with RMR1 PMID:27706038
- BSK5: enables, IPI with BRI1 PMID:23496207; IPI with BSK1 PMID:23496207; IPI with BSK8 PMID:23496207; IPI with BSK6 PMID:23496207
- ABCI14: enables, IPI with AT1G27695 PMID:26410300
- AT3G57420: enables, IPI with AT2G41770 PMID:27277162; IPI with CESA1 PMID:27277162; IPI with CESA4 PMID:27277162; IPI with IRX1 PMID:27277162; 3 more
- AT4G22860: enables, IPI with AUR2, AUR1 PMID:31097675
- ACS4: enables, IPI with ACS6 PMID:14983000; IPI with ACS7 PMID:14983000; IPI with ACS8 PMID:14983000; IPI with ETO1 PMID:18808454; 2 more
- TTL3: enables, IPI with ACYB-2 PMID:19000166; IPI with BRL2 PMID:19000166; IPI with BSU1 PMID:31189737; IPI with BIN2 PMID:31189737; 2 more
- AT5G65040: enables, IPI with AT4G00270 PMID:24600465
- TBP2 (TATA binding protein 2): enables, IPI with HAF01 PMID:17340043; IPI with TFIIB PMID:19376835; IPI with AT4G35540 PMID:23713077; IPI with HB-7 PMID:24531799; 2 more
- AT3G05640 (Protein phosphatase 2C family protein): enables, IPI with AT4G03260 PMID:28011693; IPI with MYB73 PMID:32612234; IPI with COS1 PMID:32612234
- MPK10: enables, IPI with MKK9 PMID:19513235; IPI with MKK2 PMID:19513235; IPI with MKK2 PMID:25064848; IPI with MYB11 PMID:32612234
- AT2G30120: enables, IPI with BIM1 PMID:32612234
- WRKY10 (WRKY DNA-binding protein 10): enables, IPI with IKU1 PMID:20545893
- AT4G30260: enables, IPI with UniProtKB:Q8GWB3 PMID:21798944; IPI with AT1G09330 PMID:23832588; IPI with AT2G18840 PMID:23832588
- AT2G32840: enables, IPI with DPB, E2F1 PMID:34583930
- CDKC2: enables, IPI with CYCT1;3 PMID:12678503; IPI with SSI2 PMID:20706207; IPI with AT3G55760 PMID:20706207; IPI with EIF2 BETA PMID:20706207; 2 more
- AT1G22160 (senescence-associated family protein (DUF581)): enables, IPI with KIN10 PMID:21798944; IPI with KIN10 PMID:36376753
- SIP1: enables, IPI with CBL9 PMID:14730064; IPI with CBL9 PMID:21798944; IPI with CBL1 PMID:32612234; IPI with CBL9 PMID:32612234
- SUMO1: enables, IPI with ABI5 PMID:19276109; IPI with HSFA2 PMID:20521085; IPI with SCE1 PMID:21413927
- JAZ3: enables, IPI with COI1 PMID:17637675; IPI with MYC2 PMID:17637675; IPI with COI1 PMID:18547396; IPI with COI1 PMID:19309455; 21 more
- BT2: enables, IPI with BET10 PMID:15316289; IPI with CPK4 PMID:19130088; IPI with CDPK2 PMID:19130088; IPI with BET9 PMID:29363002
- SIK1: enables, IPI with AT4G19045 PMID:26685188; IPI with MOB1-like PMID:26685188
- ESC: enables, IPI with AGF1 PMID:24218605; IPI with AT1G63480 PMID:24218605; IPI with TCP4 PMID:24218605; IPI with ATAF2 PMID:24218605; 3 more
- BEH3: enables, IPI with SKdZeta PMID:32612234
- HB34 (homeobox protein 34): enables, IPI with HB23 PMID:16428600; IPI with HB25 PMID:16428600; IPI with HB33 PMID:16428600; IPI with HB30 PMID:16428600; 14 more
- NRPB3 (DNA-directed RNA polymerase family protein): enables, IPI with FMA PMID:26989174; IPI with ICE1 PMID:26989174
- AT3G54760: enables, IPI with FVE PMID:25600937
- CPN20: enables, IPI with FSD1 PMID:23057508; IPI with GUN5 PMID:23783410; IPI with AT4G12060 PMID:25921872; IPI with AT4G25370 PMID:25921872; 1 more
- MRE11: enables, IPI with NBS1 PMID:17672843; IPI with RAD50 PMID:17672843
- BCB: enables, IPI with AT3G55580 PMID:26393916
- EDR1: enables, IPI with KEG PMID:21343429; IPI with AT5G05190 PMID:25747881; IPI with EDS1 PMID:31876224; IPI with PAD4 PMID:31876224
- AT3G42770: enables, IPI with WRKY6 PMID:29567663
- AT3G59150: enables, IPI with SK4 PMID:23166809; IPI with SKP1 PMID:23166809; IPI with SK3 PMID:23166809
- VPS20.1: enables, IPI with SKD1 PMID:20663085; IPI with SNF7.2 PMID:21442383; IPI with VPS25 PMID:21442383; IPI with AT5G04920 PMID:21442383; 2 more
- MYB24: enables, IPI with JAZ1 PMID:21447791; IPI with CKL2 PMID:30145767; IPI with ckl7 PMID:30145767
- TAF14: enables, IPI with AT3G24870; IPI with AT3G24880; IPI with AT2G47210
- WRKY26: enables, IPI with AT1G78410 PMID:22535423
- AT4G28450: enables, IPI with DDB1A PMID:18223036
- RGS1: enables, IPI with GP ALPHA 1 PMID:17951432; IPI with GP ALPHA 1 PMID:18817773; IPI with NDL2 PMID:19948787; IPI with NDL1 PMID:19948787; 4 more
- AT2G47870: enables, IPI with AHBP-1B PMID:22207719
- AT4G33620: enables, IPI with EDA9 PMID:29066667
- AXR3: enables, IPI with TIR1 PMID:11713520; IPI with IAA16 PMID:21734647; IPI with IAA18 PMID:21734647; IPI with IAA19 PMID:21734647; 104 more
- ASA1 (anthranilate synthase alpha subunit 1): enables, IPI with JAZ12 PMID:32612234; IPI with BIM1 PMID:32612234
- GR-RBP3: enables, IPI with RIP1, AT5G54580 PMID:25800738; IPI with AT5G54580 PMID:25800738; IPI with RIP1 PMID:25800738; IPI with GR-RBP5 PMID:26578708; 1 more
- AT3G28940: enables, IPI with TOC132 PMID:24736607
- RGP2: enables, IPI with RGP1 PMID:17071651; IPI with RGP5 PMID:21478444; IPI with RGP4 PMID:21478444; IPI with RGP1 PMID:21478444
- MAF1 (K-box region and MADS-box transcription factor family protein): enables, IPI with AGL39 PMID:15805477; IPI with UniProtKB:Q645J1 PMID:15805477; IPI with AGL97 PMID:15805477
- VLN2: enables, IPI with GRF2 PMID:19452453
- PI-4KBETA1: enables, IPI with CBL1 PMID:16567499; IPI with HK2 PMID:18642946; IPI with RABA4D PMID:19208902
- TCP11: enables, IPI with TOC1 PMID:19286557; IPI with TCP14 PMID:21798944; IPI with AT5G51910 PMID:21798944; IPI with TCP9 PMID:28650476; 18 more
- Cand2: enables, IPI with GP ALPHA 1 PMID:29702752
- AT4G38480: enables, IPI with ABI5 PMID:24563203
- AT3G51180: enables, IPI with BZR1 PMID:32612234; IPI with ERF8 PMID:32612234
- PDIL1-1: enables, IPI with RD21A (occurs in trans-Golgi network; occurs in vesicle; occurs in Golgi apparatus; occurs in Golgi stack; occurs in lytic vacuole) PMID:18676877; IPI with RD21B PMID:18676877; IPI with AT3G28270 PMID:26240315
- AT5G06270: enables, IPI with GL2 PMID:28526410; IPI with TPL PMID:28526412
- RVE1: enables, IPI with TTG1 PMID:28650476; IPI with TTG1 PMID:32612234
- WRKY21: enables, IPI with MYB70 PMID:32612234; IPI with MYB73 PMID:32612234; IPI with IAA20 PMID:32612234; IPI with COS1 PMID:32612234; 3 more
- SR1: enables, IPI with AT5G67385 PMID:24528504; IPI with AT4G12010 PMID:28407487; IPI with CBL2 PMID:11230129; IPI with CBL2 PMID:11577192; 9 more
- TSB2: enables, IPI with NPR4 PMID:32612234
- GNC: enables, IPI with SNL1 PMID:19962994; IPI with MNP PMID:23335616
- APG12B: enables, IPI with ATG3 PMID:23238393
- AT1G73530: enables, IPI with UniProtKB:O22793 PMID:28213559; IPI with VAR3 PMID:28213559; IPI with RIP1 PMID:28213559; IPI with MORF9 PMID:28213559
- UVH3: enables, IPI with GRF2 PMID:19452453
- ABCD1: enables, IPI with PEX19-2 PMID:22710125; IPI with PEX19-1 PMID:22710125
- AT1G76920: enables, IPI with SK11 PMID:12169662; IPI with SKP1 PMID:12169662; IPI with AT5G42190 PMID:12169662; IPI with SK11 PMID:12795696; 5 more
- SR34: enables, IPI with AT3G63400 (occurs in nuclear speck) PMID:15166240; IPI with MOS14 PMID:21738492; IPI with AT3G47120 PMID:27457991
- AT5G44550: enables, IPI with NAC089 PMID:21798944
- AT3G21290: enables, IPI with HYL1 PMID:32636339; IPI with AGO1 PMID:32636339; IPI with HSP81-3 PMID:32636339
- NUP155: enables, IPI with RAE1 PMID:21189294
- AT5G49610: enables, IPI with SK4 PMID:23166809; IPI with SKP1 PMID:23166809; IPI with SK9 PMID:23166809; IPI with AT5G42190 PMID:23166809
- AT3G15220: enables, IPI with OST1 PMID:41417897
- CYCD7;1: enables, IPI with CKS1 PMID:20706207; IPI with CKS2 PMID:20706207; IPI with CDC2 PMID:20706207; IPI with AT5G02220 PMID:20706207; 2 more
- NAP1;1: enables, IPI with NAP1;4 PMID:19228338; IPI with NAP1;3 PMID:19228338; IPI with NAP1;2 PMID:19228338; IPI with PNM1 (occurs in nucleus) PMID:21297037; 12 more
- AT3G49340: enables, IPI with CYSB PMID:37820743
- APC11 (anaphase-promoting complex/cyclosome 11): enables, IPI with APC2 PMID:14508008; IPI with APC2 PMID:20706207; IPI with APC8 PMID:20706207; IPI with AT4G16630 PMID:20706207; 2 more
- CIPK13: enables, IPI with CBL2 PMID:11230129; IPI with CBL2 PMID:14730130
- PAS2: enables, IPI with CB5-B PMID:30604175
- AT3G13672: enables, IPI with AT2G41980 PMID:24350984; IPI with AT3G61790 PMID:24350984; IPI with AT5G53360 PMID:24350984; IPI with SINAT2 PMID:24350984; 5 more
- PEX10: enables, IPI with PEX19-1 PMID:16923726
- CFM3B (CRM family member 3B): enables, IPI with RFC3 (occurs in plastid) PMID:32143506
- AT5G07020 (proline-rich family protein): enables, IPI with psbA PMID:25846821; IPI with psbD PMID:25846821; IPI with psbC PMID:25846821; IPI with psbB PMID:25846821
- HYH: enables, IPI with STO PMID:23733077; IPI with STH PMID:23733077
- AT5G44920: enables, IPI with AT1G22882 PMID:25217773; IPI with AT1G71360 PMID:25217773; IPI with AT4G23950 PMID:25217773; IPI with SUN1 PMID:25217773; 1 more
- WRKY31: enables, IPI with RCAR1 PMID:32612234
- AT5G43830: enables, IPI with AT4G27450 PMID:21798944
- bZIP68: enables, IPI with GBF1 PMID:18315949; IPI with GBF2 PMID:18315949; IPI with GBF3 PMID:18315949; IPI with bZIP16 PMID:18315949; 1 more
- HSP90.1: enables, IPI with PBS2 PMID:14504384; IPI with PBS2 PMID:17148606; IPI with ROF1 (occurs in nucleus; occurs in cytoplasm) PMID:19366428; IPI with AT2G19540 PMID:25358503; 1 more
- HST: enables, IPI with RAN-1 PMID:12620976
- AT4G29000: enables, IPI with ATE2F2, E2F3, RBR1, DPA PMID:34583930
- AGL102: enables, IPI with AT3G11100 PMID:28650476
- AT1G29760 (Putative adipose-regulatory protein (Seipin)): enables, IPI with VAP27-1 PMID:32690719
- EIN4: enables, IPI with ECIP1 PMID:21631530
- RAN3: enables, IPI with AT5G53480 PMID:23582042; IPI with RANBP1 PMID:9025305
- AT4G29770: enables, IPI with NF-YC2 PMID:24728648; IPI with HSP91 PMID:24728648; IPI with AT2G33735 PMID:24728648
- SAP10: enables, IPI with FRS11 PMID:28650476
- HSP91: enables, IPI with AT4G29770 PMID:24728648
- BRIZ1: enables, IPI with BRIZ2 PMID:20810661
- LSM6A: enables, IPI with SAD1 PMID:32612234
- AT1G73820: enables, IPI with FCA PMID:31032401
- PBS2 (cysteine and histidine-rich domain-containing protein RAR1): enables, IPI with SGT1A PMID:11847307; IPI with SGT1B PMID:11847307; IPI with HSP90.1 PMID:14504384; IPI with HSP90.1 PMID:17148606; 4 more
- AT2G28390: enables, IPI with AT1G80910 PMID:24824487; IPI with AT1G16020 PMID:24824487; IPI with ARA7 PMID:24824487
- XPO1A: enables, IPI with RAN-1 PMID:10652141; IPI with AT1G15470 PMID:31295628
- AT3G55350: enables, IPI with AT2G47820, HDA6 PMID:38888999
- NPH4: enables, IPI with IAA19 PMID:14729917; IPI with IAA1 PMID:14729917; IPI with IAA14 PMID:16236149; IPI with MYB77 PMID:17675404; 17 more
- HB-1: enables, IPI with CHR11 PMID:22694359; IPI with CHR17 PMID:22694359; IPI with TBP2 PMID:24531799
- DBP1: enables, IPI with TCP4 PMID:28650476; IPI with TCP11 PMID:28650476
- CZF1: enables, IPI with AT4G37180 PMID:28650476; IPI with AT5G12980 PMID:28650476
- PCFS4: enables, IPI with CLPS3 PMID:18298670; IPI with CLPS3 PMID:18479511; IPI with AT1G35490 PMID:28650476; IPI with MAC5A PMID:28650476; 1 more
- AP19: enables, IPI with HMA5 PMID:40343946
- AT2G32710: enables, IPI with CDC2 PMID:11449057; IPI with CDC2 PMID:17426018; IPI with FBL17 PMID:18948957; IPI with TIF3H1 PMID:20706207; 11 more
- SPS1: enables, IPI with AT5G09820 PMID:26432861
- AT4G21450: enables, IPI with RAP2.12 PMID:32612234
- RUP2: enables, IPI with UVR8 PMID:21041653; IPI with UVR8 PMID:22988111
- AT5G56040: enables, IPI with SERK1 PMID:27229311; IPI with BAK1 PMID:27229311; IPI with SERK2 PMID:27229311; IPI with RHS16 PMID:29320478; 2 more
- AT5G42910 (Basic-leucine zipper (bZIP) transcription factor family protein): enables, IPI with TCP4 PMID:28650476; IPI with AT3G11100 PMID:28650476
- PRXQ (Thioredoxin superfamily protein): enables, IPI with UniProtKB:P07591 (occurs in chloroplast) PMID:11553771; IPI with UniProtKB:P0AA25 (occurs in chloroplast thylakoid lumen) PMID:20049866
- RFI2: enables, IPI with TOE2 PMID:21798944; IPI with CPSF30 PMID:28650476; IPI with ZFP3 PMID:28650476; IPI with GIS PMID:28650476; 7 more
- PEX19-2: enables, IPI with ABCD1 PMID:22710125
- AT2G01820: enables, IPI with AT2G02780 PMID:29320478; IPI with AT5G63710 PMID:29320478; IPI with PRK4 PMID:29320478; IPI with AT1G68400 PMID:29320478; 3 more
- GSR2: enables, IPI with GRF3 PMID:21094157
- HSC70-1: enables, IPI with SGT1B PMID:18065690; IPI with SGT1B (occurs in nucleus; occurs in cytoplasm) PMID:18065690; IPI with HSFA1D PMID:32573848; IPI with HSFA1E PMID:32573848
- AT4G37180 (Homeodomain-like superfamily protein): enables, IPI with ULT1 PMID:26903506
- MOS1: enables, IPI with TCP15 PMID:29086441
- AT1G71730: enables, IPI with HAG1 PMID:17151888
- AT4G15690: enables, IPI with AHBP-1B PMID:22207719
- RIN13: enables, IPI with RPM1 PMID:15722472; IPI with ARF1 (occurs in nucleus) PMID:32446355
- ATMND1: enables, IPI with RAD51 PMID:17937504; IPI with DMC1 PMID:17937504; IPI with AHP2 PMID:17937504; IPI with AT1G32530 PMID:19187040
- PAD1: enables, IPI with KIN11 PMID:11387208; IPI with KIN10 PMID:11387208; IPI with SKP1 PMID:11387208
- ERA1: enables, IPI with FTA PMID:15469499
- HBI1 (basic helix-loop-helix (bHLH) DNA-binding superfamily protein): enables, IPI with IBH1 PMID:23221598; IPI with IBH1 PMID:24443525; IPI with AT3G06590 PMID:24443525
- LSM2: enables, IPI with BRX PMID:32612234
- TAF8: enables, IPI with TAFII15 PMID:17340043; IPI with TAFII15 PMID:21798944; IPI with HAG1 PMID:33737195
- AT1G54410: enables, IPI with TOC132 PMID:24736607; IPI with AT1G08590 PMID:25602612
- AT1G34770 (melanoma-associated antigen G1-like protein): enables, IPI with emb1379 PMID:28207059; IPI with emb1379 PMID:31408172
- AT1G28120: enables, IPI with CDC48 PMID:31491807; IPI with UBC13 PMID:31491807; IPI with UBC13, UBC18 PMID:31491807
- bHLH39: enables, IPI with FRU PMID:18268542; IPI with FRU PMID:28650476
- AT3G01890: enables, IPI with SWI3C PMID:26106148
- GRF5: enables, IPI with AN3 PMID:15960617; IPI with AN3 PMID:28650476; IPI with GIF3 PMID:28650476; IPI with GIF2 PMID:28650476; 8 more
- AT3G61560: enables, IPI with RTNLB3 PMID:26353761
- RIN1: enables, IPI with RPP5 PMID:12062092; IPI with TRB3 PMID:30834599; IPI with AT5G67630 PMID:32051250
- MOM: enables, IPI with AT1G08910 PMID:27113777; IPI with AT1G43770 PMID:27113777; IPI with AT5G41580 PMID:27113777; IPI with AT4G11560 PMID:27113777; 4 more
- AUF2: enables, IPI with SK4 PMID:23166809; IPI with AT5G42190 PMID:23166809
- PTAC18: enables, IPI with MYB73 PMID:32612234
- SEC10: enables, IPI with EXO70E2 PMID:24307681; IPI with AT1G18740 PMID:35249253
- UBP16: enables, IPI with SHM4 PMID:23232097; IPI with SHM1 PMID:23232097; IPI with HIPP27 PMID:23857362
- RANBP1: enables, IPI with RAN-1 PMID:9025305
- AT5G44585: enables, IPI with AT4G08850 PMID:33514716; IPI with AT4G08850 PMID:34535661
- AT2G29210: enables, IPI with AT3G47120 PMID:27457991; IPI with KIN10 PMID:38511255
- TCP2: enables, IPI with CRY1 PMID:26596765; IPI with UniProtKB:Q2NJA6 PMID:37965720
- DSS1(V): enables, IPI with BRCA2B PMID:16415210
- RCAR1: enables, IPI with HAB1 PMID:19407142; IPI with ABI2 PMID:19407143; IPI with ABI2 (occurs in nucleus; occurs in cytoplasm) PMID:19407143; IPI with ABI1 PMID:19407143; 46 more
- CML37: enables, IPI with PEN3 PMID:26315018
- AtHB23: enables, IPI with AtHB23, MYB68 PMID:37165773
- PSAG: enables, IPI with TOC132 PMID:24736607
- GAMMA CA2: enables, IPI with GAMMA CAL1 PMID:12837548; IPI with UniProtKB:Q9SMN1 PMID:12837548; IPI with GAMMA CAL1 PMID:15821992; IPI with UniProtKB:Q9SMN1 PMID:15821992; 1 more
- ARF16: enables, IPI with IAA5 PMID:21734647; IPI with IAA33 PMID:21734647; IPI with IAA31 PMID:21798944; IPI with IAA31 PMID:28650476; 6 more
- PSB28: enables, IPI with TOC132 PMID:24736607
- SCL14 (SCARECROW-like 14): enables, IPI with TGA6 PMID:32612234
- MEE39 (Leucine-rich repeat protein kinase family protein): enables, IPI with AT5G63710 PMID:29320478; IPI with AT3G08680 PMID:29320478; IPI with RLK902 PMID:29320478; IPI with AT3G02880 PMID:29320478
- EXO84B: enables, IPI with EXO70B1 PMID:23944713; IPI with AT1G18740 PMID:35249253
- AT1G63470: enables, IPI with SOB3 PMID:24218605
- SLK1: enables, IPI with LUH PMID:24564815
- AT2G22760: enables, IPI with SWC2 PMID:28650476; IPI with HAI2 PMID:32612234; IPI with ATE1 PMID:32612234
- FUS9: enables, IPI with COP1 PMID:11877375; IPI with COP1 PMID:16844902; IPI with CUL4 PMID:16844902; IPI with DDB1A PMID:16844902; 2 more
- ARF2 (auxin response factor 2): enables, IPI with BIN2 PMID:18599455; IPI with IAA10 PMID:21734647; IPI with IAA32 PMID:21734647; IPI with IAA34 PMID:21734647; 18 more
- MCM6: enables, IPI with ETG1 PMID:18528439; IPI with AT1G05670 PMID:20706207; IPI with MCM2 PMID:20706207; IPI with NMD3 PMID:20706207; 9 more
- AT3G52120: enables, IPI with MYB73 PMID:32612234; IPI with CRY2 PMID:36396657
- SMO1-1: enables, IPI with ACBP1 (occurs in endoplasmic reticulum) PMID:28500265
- ABCG40: enables, IPI with AT5G65600 PMID:26011556; IPI with AT5G10530 PMID:26011556
- bHLH104: enables, IPI with BTS PMID:20675571; IPI with BTS PMID:25452667; IPI with PYE PMID:25452667
- VCR: enables, IPI with AT2G15560 PMID:34791434
- LBD23 (LOB domain-containing protein 23): enables, IPI with LBD18 PMID:28650476; IPI with ASL5 PMID:28650476; IPI with LBD4 PMID:28650476
- MYB21: enables, IPI with JAZ1 PMID:21447791; IPI with BZR1 PMID:32612234; IPI with ERF12 PMID:32612234; IPI with NIMIN-2 PMID:32612234; 1 more
- FDM1: enables, IPI with IDN2 PMID:22757778
- VPS2.2: enables, IPI with UniProtKB:Q9LPN5 PMID:20663085; IPI with VPS28-1 PMID:21442383; IPI with VPS46.1 PMID:22010978; IPI with VPS2.1 PMID:22010978; 1 more
- HMG: enables, IPI with AT1G11510 PMID:28650476; IPI with AT5G28040 PMID:28650476; IPI with AT4G00390 PMID:28650476; IPI with IAA11 PMID:28650476; 5 more
- URH1: enables, IPI with URH2 PMID:30787180
- AT4G15545 (PH-response transcription factor): enables, IPI with AT1G16520, AT1G56080, NAI2 PMID:30770459
- RFC3: enables, IPI with EMB1968 PMID:32612234; IPI with RFC2 PMID:32612234; IPI with CFM3B (occurs in plastid) PMID:32143506
- CYTC-1: enables, IPI with CCMH PMID:16236729; IPI with ccmFN2 PMID:18644794
- GCR1 (G-protein-coupled receptor 1): enables, IPI with GP ALPHA 1 PMID:15155892; IPI with GP ALPHA 1 PMID:17347412
- SUS2: enables, IPI with MEE5 PMID:19261069; IPI with AT5G53800 PMID:38879536
- AT4G01150: enables, IPI with AT1G52220, PSI-P, AT4G01150 PMID:23839788
- ATG8B: enables, IPI with NBR1 PMID:21606687
- CAM1: enables, IPI with MEE62 PMID:14720124; IPI with IQD1 PMID:23204523; IPI with AT2G01210 PMID:27014878
- RS40: enables, IPI with AT2G43370 PMID:15987817; IPI with CYP59 PMID:16497658; IPI with CPL1 PMID:24146632; IPI with RCF3 PMID:24146632; 2 more
- AT4G02220: enables, IPI with AT4G02220 PMID:39375381
- GSK1: enables, IPI with BSK6 PMID:23496207; IPI with AT4G12810 PMID:28575660
- XBAT32: enables, IPI with ACS4 PMID:20511490; IPI with ACS7 PMID:20511490
- CDKB2;1: enables, IPI with CKS1 PMID:11432958; IPI with CKS1 PMID:12857813; IPI with CYCD1;1 PMID:12857813; IPI with CYCD4;1 PMID:12857813; 6 more
- EBS: enables, IPI with HDA6 PMID:25281686
- AT4G12820: enables, IPI with BIN2 PMID:28575660
- AT2G28150: enables, IPI with AN PMID:32004461
- AT4G28460: enables, IPI with LRR XI-23 PMID:25188390
- AT2G33520 (cysteine-rich/transmembrane domain protein A): enables, IPI with WIH1 PMID:29272523; IPI with AT1G56060 PMID:29272523; IPI with WIH3 PMID:29272523; IPI with AT1G05340 PMID:29272523; 6 more
- EMB2016: enables, IPI with FIP37 PMID:28503769; IPI with EMB1691 PMID:28503769; IPI with AT5G01160 PMID:28503769
- SYD (P-loop containing nucleoside triphosphate hydrolases superfamily protein): enables, IPI with UniProtKB:F4I443 PMID:18591352; IPI with SEP3 PMID:22323601; IPI with LFY PMID:22323601; IPI with MP PMID:26460543
- HFR1: enables, IPI with PIF3 PMID:10995393; IPI with COP1 PMID:15705947; IPI with COP1 (occurs in nucleus) PMID:15741320; IPI with SPA1 PMID:15960622; 11 more
- ACS8: enables, IPI with ACS4 PMID:14983000; IPI with GRF2 PMID:19452453; IPI with GRF3 PMID:25122152
- ERF6: enables, IPI with MPK6 PMID:23300166; IPI with AT3G44610 PMID:32612234
- AT1G06700: enables, IPI with PYR1 PMID:35388459; IPI with PYL2 PMID:35388459; IPI with PYL1 PMID:35388459; IPI with PYL3 PMID:35388459; 4 more
- MFP1 (MAR binding filament-like protein 1): enables, IDA PMID:29866647; IPI with AT1G27070 PMID:29866647
- STL2P: enables, IPI with KIN10 PMID:39307424
- GAMMA CAL1: enables, IPI with GAMMA CA2 PMID:12837548; IPI with GAMMA CA2 PMID:15821992
- AT3G15970: enables, IPI with RAE1 PMID:21189294
- AT1G68670: enables, IPI with TTG1 PMID:28650476; IPI with ERF4 PMID:32612234; IPI with AXR3 PMID:32612234; IPI with NIMIN-3 PMID:32612234; 1 more
- WIP1: enables, IPI with WIP2 (occurs in nucleus) PMID:17600715; IPI with RANGAP1 (occurs in nuclear envelope; occurs in nucleus; occurs in cell plate) PMID:17600715; IPI with WIT1 PMID:18591351; IPI with RANGAP1 (occurs in nuclear envelope; occurs in nucleus; occurs in cell plate) PMID:19011093; 11 more
- MBD6: enables, IPI with MBD5 PMID:18211904; IPI with AT2G41840 PMID:28229965; IPI with AT5G60980 PMID:28229965; IPI with HDA6 PMID:28229965; 3 more
- SNX2a: enables, IPI with SNX1 PMID:21156856; IPI with SNX2b (occurs in cytoplasm) PMID:21156856; IPI with SNX1 (occurs in cytoplasm) PMID:21156856
- ABH1: enables, IPI with CBP20 (occurs in nucleus) PMID:19453442; IPI with CBP20 (occurs in nucleus) PMID:19453450
- CYP71A23: enables, IPI with GRF2 PMID:19452453
- AT3G01490: enables, IPI with HT1 PMID:29101334; IPI with AT5G50000 PMID:29101334; IPI with AT5G50000 PMID:31904040; IPI with PHOT1 PMID:31904040; 2 more
- TRX5: enables, IPI with AT5G10290 PMID:37797370
- SAY1: enables, IPI with ARA4 PMID:10758485
- AT5G53080: enables, IPI with MORF9 PMID:29140512; IPI with RIP1 PMID:29140512
- NYE1: enables, IPI with ACD1 PMID:22366162; IPI with NYC1 PMID:22366162; IPI with ACD2 PMID:22366162; IPI with NOL PMID:22366162; 1 more
- AFR: enables, IPI with SKP1 PMID:12795696; IPI with SKP1 PMID:14653999; IPI with SKP1 PMID:21798944

Identifier: GO:0005515
Synonyms: protein amino acid binding
Parent terms: is a binding
Child terms with annotated genes: SNARE binding (74); signaling receptor binding (118); calmodulin binding (188); profilin binding (2); cytoskeletal protein binding (357); transcription factor binding (44); phytochrome binding (4); enzyme binding (368); protein domain specific binding (98); clathrin binding (46); cyclin binding (2); GTP-dependent protein binding (3); heat shock protein binding (43); translation initiation factor binding (16); ubiquitin-like protein binding (90); GTPase activating protein binding (1); histone binding (98); identical protein binding (444); proteoglycan binding (1); phosphatidylinositol 3-kinase binding (2); S100 protein binding (1); dynein intermediate chain binding (3); virion binding (1); protein dimerization activity (722); calcium-dependent protein binding (1); protein kinase A binding (5); protein-folding chaperone binding (52); phosphoprotein binding (18); misfolded protein binding (3); translation elongation factor binding (3); preprotein binding (3); cullin family protein binding (28); modification-dependent protein binding (28)
